TRAF2-GSTP1 complex
Canis lupus familiaris, Gene Ontology annotations

A protein complex comprising tumor necrosis factor (TNF) receptor-associated factor 2 (TRAF2) and glutathione S-transferase pi 1 (GSTP1). This complex is thought to disrupt the TNF signaling cascade, thus down-regulating inflammatory responses.

Identifier: GO:0097057
Parent terms: is a protein-containing complex
Aspect: cellular component
Evidence codes: IEA electronic annotation

Genes annotated directly (1):
- TRAF2 (TNF receptor associated factor 2): part of, IEA
